Gene list: Darifenacin
Species: Homo sapiens
Database: Harmonizome dataset HMDB Metabolites of Enzymes
Link: http://www.hmdb.ca/metabolites/HMDB14639
Set type: metabolite
Association: protein-metabolite associations by manual literature curation
Measurement: association by literature curation

Genes (7):
CYP3A4, CHRM1, CHRM4, CHRM2, CHRM5, CHRM3, CYP2D6
